Organism: Homo sapiens
Source: DisGeNET, curated associations
Class: Disease or Syndrome

Associated genes (4):
- CLN3 (CLN3 lysosomal/endosomal transmembrane protein, battenin): score 1.00; CTD, GENOMICS_ENGLAND, ORPHANET, UNIPROT; 7 papers
- TPP1 (tripeptidyl peptidase 1): score 0.60; CTD; 2 papers
- CLN6 (CLN6 transmembrane ER protein): score 0.58; CTD; 1 papers
- ATP13A2 (ATPase cation transporting 13A2): score 0.30; CTD; 2 papers

Disease: Juvenile Neuronal Ceroid Lipofuscinosis
UMLS: C0751383
